cell morphogenesis (GO:0000902)
Caenorhabditis elegans, WormEnrichr library GO Biological Process AutoRIF

Set type: genes linked to the term through PubMed papers that mention both

Genes (112):
aak-2 acn-1 age-1 alkb-8 apl-1 apr-1 apx-1 asp-1 bed-3 C38C3.7 C45B2.2 cdc-42 ced-10 chin-1 clec-70 clr-1 col-99 daf-16 daf-2 daf-6 daf-7 ddr-1 ddr-2 dex-1 dlk-1
dma-1 egl-43 egl-45 ehbp-1 elc-2 elt-2 elt-7 enu-3.1 enu-3.6 F26F2.3 fath-1 gcy-35 gld-1 ham-1 hbl-1 hmp-1 hmr-1 hpo-30 ifg-1 igdb-2 ipp-5 jkk-1 jnk-1 K08C9.7 lag-2
let-23 lgc-34 lig-4 lin-12 lin-22 lin-28 lin-3 lin-32 lin-40 lin-41 lit-1 mdt-28 mec-4 mel-32 mes-1 mig-14 mig-15 mig-2 mig-5 mlk-1 mlt-2 mlt-3 mlt-4 mtl-2 nab-1
nekl-2 nekl-3 nhr-1 nhr-247 nhr-25 nhr-67 nlg-1 npr-1 nsy-1 pgrn-1 prkl-1 rac-2 rol-6 rpm-1 sbt-1 sid-3 sir-2.1 skn-1 sma-9 snx-1 srlf-34 srr-6 ssu-1 sup-26 syd-1
tiam-1 toca-1 unc-129 unc-130 unc-33 unc-40 unc-5 unc-6 unc-73 vab-9 vang-1 vhl-1
